Organism: Rattus norvegicus
Source: Gene Ontology annotations
Aspect: biological process
Evidence codes: IEA electronic annotation; ISO sequence orthology; ISS sequence or structural similarity

Genes annotated directly (4):
- Arl13b (ARF like GTPase 13B): involved in, IEA; ISO
- Ptch1 (patched 1): involved in, ISO
- Tmem107 (transmembrane protein 107): involved in, ISO
- Dsp (desmoplakin): involved in, ISS; IEA; ISO

Genes annotated directly: acts upstream of or within, ISO (5):
Dzip1l Ift140 Ift54 Rpgrip1l Tbc1d32

Further genes annotated to more specific terms (32):
Fkbp8, Fgf8, Shh, Gbx2, Atp6ap2, Pax7, Tulp3, Kif3a, Gsc, Wnt3a, Ssbp3, Rab23, Smo, Lrp6, Bmi1, Tctn1, Foxa1, Hes3, Psen2, Wnt1, Gli2, Bmp4, Hes1, Pax6, Foxa2,
Mnx1, Gas1, Psen1, Kdm2b, Rnf220, En1, Sox17

GO term: neural tube patterning
The regionalization process that regulates the coordinated growth that establishes the non-random spatial arrangement of the neural tube.
Identifier: GO:0021532
Parent terms: is a regionalization; part of neural tube development
Child terms with annotated genes: rostrocaudal neural tube patterning (14); dorsal/ventral neural tube patterning (20)
